HDAC9
Homo sapiens, miEAA, miRTarBase mature

microRNAs (3):
hsa-miR-342-3p, hsa-miR-29a-5p, hsa-miR-8485
